Organism: Rattus norvegicus
Source: Gene Ontology annotations
Aspect: cellular component
Evidence codes: IBA biological aspect of ancestor

Genes annotated directly (1):
- Ift20 (intraflagellar transport 20): part of, IBA

Further genes annotated to more specific terms (26):
AABR07063281.1 Ift122 Ift140 Ift172 Ift22 Ift25 Ift27 Ift38 Ift43 Ift46 Ift52 Ift54 Ift56 Ift57 Ift70a1 Ift70a2 Ift70b Ift74 Ift80 Ift81 Ift88 Rabl2 Ttc21b Ubxn10 Wdr19
Wdr35

GO term: intraciliary transport particle
A nonmembrane-bound oligomeric protein complex that participates in bidirectional transport of molecules (cargo) along axonemal microtubules.
Identifier: GO:0030990
Synonyms: intraflagellar transport complex; intraflagellar transport particle
Parent terms: is a protein-containing complex
Child terms with annotated genes: intraciliary transport particle A (23); intraciliary transport particle B (21)
